# ATP transmembrane transporter activity

Organism: Sus scrofa
Source: Gene Ontology annotations
Aspect: molecular function
Evidence codes: IBA biological aspect of ancestor; IEA electronic annotation

Enables the transfer of ATP, adenosine triphosphate, from one side of a membrane to the other.

Genes annotated directly (1):
- SLC25A17 (solute carrier family 25 member 17): enables, IBA

Genes annotated directly: enables, IEA (6):
ANKH, PANX1, SLC17A9, SLC25A24, SLC25A41, SLC25A42

Further genes annotated to more specific terms (6):
- SLC25A23 (solute carrier family 25 member 23)
- SLC25A31 (solute carrier family 25 member 31)
- SLC25A4 (solute carrier family 25 member 4)
- SLC25A5 (solute carrier family 25 member 5)
- SLC25A6 (solute carrier family 25 member 6)
- SLC35B1 (solute carrier family 35 member B1)

Identifier: GO:0005347
Parent terms: is a adenine nucleotide transmembrane transporter activity; is a purine ribonucleotide transmembrane transporter activity
Child terms with annotated genes: ATP:ADP antiporter activity (5); ATP:phosphate antiporter activity (3)
